GO term: positive regulation of glycolytic process through fructose-6-phosphate
Species: Drosophila melanogaster
Database: Gene Ontology annotations
Description: Any process that activates or increases the frequency, rate or extent of glycolytic process through fructose-6-phosphate.
Identifier: GO:1904540
Synonyms: positive regulation of glycolysis through fructose-6-phosphate; up regulation of glycolysis through fructose-6-phosphate; up regulation of glycolytic process through fructose-6-phosphate; up-regulation of glycolysis through fructose-6-phosphate; up-regulation of glycolytic process through fructose-6-phosphate; upregulation of glycolysis through fructose-6-phosphate
Parent terms: is a positive regulation of glycolytic process
Regulates: positively regulates glycolytic process through fructose-6-phosphate
Aspect: biological process
Evidence codes: ISS sequence or structural similarity

Genes annotated directly (1):
- Pfrx (6-phosphofructo-2-kinase): involved in, ISS
